Tead1 (TEA domain family member 1)
Mus musculus, RegNetwork

Targets (4):
Sox2, Yap1, Wwtr1, Vgll2
